Set: PMC2238877__F4
Species: Homo sapiens
Database: Harmonizome dataset PFOCR Pathway Figure Associations 2024
Description: PharmGKB Irinotecan Pathway (Pathway Figure Optical Character Recognition, )
Study: PMC2238877
Link: https://pfocr.wikipathways.org/figures/PMC2238877__F4.html
Set type: pathway
Association: protein-pathway associations extracted from figures in published literature
Measurement: association by literature curation

Genes (13):
- XRCC1 (X-ray repair cross complementing 1)
- ABCB1 (ATP binding cassette subfamily B member 1)
- TDP1 (tyrosyl-DNA phosphodiesterase 1)
- NFKB1 (nuclear factor kappa B subunit 1)
- BCHE (butyrylcholinesterase)
- UGT1A3 (UDP glucuronosyltransferase family 1 member A3)
- ABCG2 (ATP binding cassette subfamily G member 2 (JR blood group))
- CES2 (carboxylesterase 2)
- TOP1 (DNA topoisomerase I)
- ABCC2 (ATP binding cassette subfamily C member 2)
- UGT1A1 (UDP glucuronosyltransferase family 1 member A1)
- UGT1A9 (UDP glucuronosyltransferase family 1 member A9)
- CES1 (carboxylesterase 1)
